Organism: Homo sapiens
Source: Harmonizome dataset Reactome Pathways 2014
Set type: pathway

Genes (121):
- ABCC5 (ATP binding cassette subfamily C member 5)
- ACAN (aggrecan)
- AGRN (agrin)
- ARSB (arylsulfatase B)
- B3GALT6 (beta-1,3-galactosyltransferase 6)
- B3GAT1 (beta-1,3-glucuronyltransferase 1)
- B3GAT2 (beta-1,3-glucuronyltransferase 2)
- B3GAT3 (beta-1,3-glucuronyltransferase 3)
- B3GNT1
- B3GNT2 (UDP-GlcNAc:betaGal beta-1,3-N-acetylglucosaminyltransferase 2)
- B3GNT3 (UDP-GlcNAc:betaGal beta-1,3-N-acetylglucosaminyltransferase 3)
- B3GNT4 (UDP-GlcNAc:betaGal beta-1,3-N-acetylglucosaminyltransferase 4)
- B3GNT7 (UDP-GlcNAc:betaGal beta-1,3-N-acetylglucosaminyltransferase 7)
- B4GALT1 (beta-1,4-galactosyltransferase 1)
- B4GALT2 (beta-1,4-galactosyltransferase 2)
- B4GALT3 (beta-1,4-galactosyltransferase 3)
- B4GALT4 (beta-1,4-galactosyltransferase 4)
- B4GALT5 (beta-1,4-galactosyltransferase 5)
- B4GALT6 (beta-1,4-galactosyltransferase 6)
- B4GALT7 (beta-1,4-galactosyltransferase 7)
- BCAN (brevican)
- BGN (biglycan)
- CD44 (CD44 molecule (IN blood group))
- CHP1 (calcineurin like EF-hand protein 1)
- CHPF (chondroitin polymerizing factor)
- CHPF2 (chondroitin polymerizing factor 2)
- CHST1 (carbohydrate sulfotransferase 1)
- CHST11 (carbohydrate sulfotransferase 11)
- CHST12 (carbohydrate sulfotransferase 12)
- CHST13 (carbohydrate sulfotransferase 13)
- CHST14 (carbohydrate sulfotransferase 14)
- CHST15 (carbohydrate sulfotransferase 15)
- CHST2 (carbohydrate sulfotransferase 2)
- CHST3 (carbohydrate sulfotransferase 3)
- CHST5 (carbohydrate sulfotransferase 5)
- CHST6 (carbohydrate sulfotransferase 6)
- CHST7 (carbohydrate sulfotransferase 7)
- CHST9 (carbohydrate sulfotransferase 9)
- CHSY1 (chondroitin sulfate synthase 1)
- CHSY3 (chondroitin sulfate synthase 3)
- CSGALNACT1 (chondroitin sulfate N-acetylgalactosaminyltransferase 1)
- CSGALNACT2 (chondroitin sulfate N-acetylgalactosaminyltransferase 2)
- CSPG4 (chondroitin sulfate proteoglycan 4)
- CSPG5 (chondroitin sulfate proteoglycan 5)
- DCN (decorin)
- DSE (dermatan sulfate epimerase)
- DSEL (dermatan sulfate epimerase like)
- EXT1 (exostosin glycosyltransferase 1)
- EXT2 (exostosin glycosyltransferase 2)
- FMOD (fibromodulin)
- GLB1 (galactosidase beta 1)
- GLB1L (galactosidase beta 1 like)
- GLCE (glucuronic acid epimerase)
- GNS (glucosamine (N-acetyl)-6-sulfatase)
- GPC1 (glypican 1)
- GPC2 (glypican 2)
- GPC3 (glypican 3)
- GPC4 (glypican 4)
- GPC5 (glypican 5)
- GPC6 (glypican 6)
- GUSB (glucuronidase beta)
- GXYLT1 (glucoside xylosyltransferase 1)
- GXYLT2 (glucoside xylosyltransferase 2)
- HAS1 (hyaluronan synthase 1)
- HAS2 (hyaluronan synthase 2)
- HAS3 (hyaluronan synthase 3)
- HEXA (hexosaminidase subunit alpha)
- HEXB (hexosaminidase subunit beta)
- HMMR (hyaluronan mediated motility receptor)
- HPSE (heparanase)
- HPSE2 (heparanase 2 (inactive))
- HS2ST1 (heparan sulfate 2-O-sulfotransferase 1)
- HS3ST1 (heparan sulfate-glucosamine 3-sulfotransferase 1)
- HS3ST2 (heparan sulfate-glucosamine 3-sulfotransferase 2)
- HS3ST3A1 (heparan sulfate-glucosamine 3-sulfotransferase 3A1)
- HS3ST3B1 (heparan sulfate-glucosamine 3-sulfotransferase 3B1)
- HS3ST4 (heparan sulfate-glucosamine 3-sulfotransferase 4)
- HS3ST5 (heparan sulfate-glucosamine 3-sulfotransferase 5)
- HS3ST6 (heparan sulfate-glucosamine 3-sulfotransferase 6)
- HS6ST1 (heparan sulfate 6-O-sulfotransferase 1)
- HS6ST2 (heparan sulfate 6-O-sulfotransferase 2)
- HS6ST3 (heparan sulfate 6-O-sulfotransferase 3)
- HSPG2 (heparan sulfate proteoglycan 2)
- HYAL1 (hyaluronidase 1)
- HYAL2 (hyaluronidase 2)
- HYAL3 (hyaluronidase 3)
- IDS (iduronate 2-sulfatase)
- IDUA (alpha-L-iduronidase)
- KERA (keratocan)
- LUM (lumican)
- LYVE1 (lymphatic vessel endothelial hyaluronan receptor 1)
- NAGLU (N-acetyl-alpha-glucosaminidase)
- NCAN (neurocan)
- NDST1 (N-deacetylase and N-sulfotransferase 1)
- NDST2 (N-deacetylase and N-sulfotransferase 2)
- NDST3 (N-deacetylase and N-sulfotransferase 3)
- NDST4 (N-deacetylase and N-sulfotransferase 4)
- OGN (osteoglycin)
- OMD (osteomodulin)
- PAPSS1 (3'-phosphoadenosine 5'-phosphosulfate synthase 1)
- PAPSS2 (3'-phosphoadenosine 5'-phosphosulfate synthase 2)
- PRELP (proline and arginine rich end leucine rich repeat protein)
- SDC1 (syndecan 1)
- SDC2 (syndecan 2)
- SDC3 (syndecan 3)
- SDC4 (syndecan 4)
- SGSH (N-sulfoglucosamine sulfohydrolase)
- SLC26A1 (solute carrier family 26 member 1)
- SLC26A2 (solute carrier family 26 member 2)
- SLC35B2 (solute carrier family 35 member B2)
- SLC35B3 (solute carrier family 35 member B3)
- SLC35D2 (solute carrier family 35 member D2)
- SLC9A1 (solute carrier family 9 member A1)
- ST3GAL1 (ST3 beta-galactoside alpha-2,3-sialyltransferase 1)
- ST3GAL2 (ST3 beta-galactoside alpha-2,3-sialyltransferase 2)
- ST3GAL3 (ST3 beta-galactoside alpha-2,3-sialyltransferase 3)
- ST3GAL4 (ST3 beta-galactoside alpha-2,3-sialyltransferase 4)
- ST3GAL6 (ST3 beta-galactoside alpha-2,3-sialyltransferase 6)
- STAB2 (stabilin 2)
- UST (uronyl 2-sulfotransferase)
- VCAN (versican)

Gene list: Defective PAPSS2 causes SEMD-PA
